Mef2c
Mus musculus, miEAA, TransmiR Transcription factors precursor

microRNAs (4):
mmu-mir-101c, mmu-mir-133a-1, mmu-mir-1a-2, mmu-mir-8101
